Organism: Xenopus laevis
Source: Gene Ontology annotations
Aspect: cellular component
Evidence codes: IEA electronic annotation

Genes annotated directly: part of, IEA (5):
snx2.L, vps35.S, snx2.S, vps35.L, vps29.S

GO term: retromer complex
A conserved hetero-pentameric membrane-associated complex involved in retrograde transport from endosomes to the Golgi apparatus. The budding yeast retromer comprises Vps35p, Vps29p, Vps26p, Vps5p, and Vps17p. The mammalian complex shows slight variation in composition compared to yeast, and comprises SNX1 or SNX2, SNX5 or SNX6, VPS26A or VPS26B, VPS29, and VPS35.
Identifier: GO:0030904
Parent terms: is a membrane protein complex; part of endomembrane system
Child terms with annotated genes: retromer, cargo-selective complex (2)
